Gene list: GOCC_MLL3_4_COMPLEX
Species: Mus musculus
Database: MSigDB 2026.2.Mm, GO cellular component
Description: MLL3/4 complex
Exact source: GO:0044666

Members (12):
Kmt2c, Uty, Ash2l, Kdm6b, Kdm6a, Wdr5, Paxip1, Kmt2d, Gm42742, Ncoa6, Dpy30, Rbbp5
